Organism: Homo sapiens
Source: Harmonizome dataset ENCODE Histone Modification Site Profiles
Set type: histone modification site profile
Association: gene-histone modification site profile associations by modification of histone near gene in cell line
Measurement: histone DNA-binding by ChIP-seq

Genes (733):
SNORA70G MRGPRD ACOT12 SNORD115-35 SNHG14 SNORD115-11 CER1 PCDHB11 MIR598 KRTAP20-2 OR2AT4 ZNF473CR TTC34 DPH2 SNORD115-43 TM4SF4 ZNF676 LINC01555 SFTA3 LOC401177 MIR4776-2 NEFH SNX8 OPRPN SLC6A1
SNORD15A MPP1 PARD6B CYP2J2 CECR7 SPATA31H1 MIR105-2 UPB1 PAQR5 RANBP6 LTF XCR1 ACTL8 OR4Q3 SPATA8 CYP1A1 MIR520E SPACA7 SNORD115-34 AARD CERS6 SNORD115-27 HYI NGDN PCDHB17P
SNORD115-10 LRRC3 PWRN2 FCN1 RSPRY1 BOK POU4F1 MIR873 OR8K3 PRR20E PECAM1 MC2R MIR920 SNORD115-15 SNORA70C PCDHAC1 CFAP107 ZNF137P MIR892B KRTAP17-1 CCT8L2 KRTAP4-1 C10orf53 KLRD1 MIR504
USP29 SPATA19 CABS1 SNORD115-30 MIMT1 SNORD115-32 JAKMIP1 SNORD115-19 LOC401320 OGT KCNA3 RDH16 MIR3689E MIR3689D2 CDC27 MIR4762 SNORD116-26 SEC14L2 SNORD115-40 ZSCAN12P1 DEFB115 MCOLN2 LOC100131496 HOXD3 HOXD10
MARK2P9 NTMT2 MIR659 OLIG1 CFAP157 METTL8 STK38L NKX2-3 NAPSB PRR20A NLRP10 SHISAL1 ACTBL2 MIR888 OR8K5 OR14I1 SEPTIN3 BPIFA2 MIR4290 ROCK1P1 NPAP1 SNORD12 PROM1 ABCC12 OR10T2
SPAG6 OR4A16 MSL3B WFDC12 AEBP2 RPA2 SNORD115-16 OR5D18 OR10R2 MIR382 KRTAP4-12 PICSAR FILIP1 ZNF510 PLAAT5 MIR134 FBLL1 CFAP47 CPXM1 TAS1R3 LOC100506730 MYO1H STMN2 MCC UBE2QL1
TNFSF11 MIR99A OR6Y1 PSMB7 SNORD100 SIX6 NKX2-6 ZNF606 CALM3 TJP3 CGN TBC1D21 PON1 TMED1 TMEM185B LRP2BP ZNF582 LYPD3 CD24 OR5AC2 MIRLET7C FERD3L LCN8 ZNF264 SHE
MIR767 SNORD109A HPGD MIR323B MIR556 CCL11 YPEL3 ABCC13 SNORD115-12 SNURF TRPC5 FOLR3 DCANP1 IQSEC1 ZNF540 PSME3IP1 PCDHGA8 SNORD115-29 TBX20 ZNF268 MIR4255 LINC00305 FGD3 LOC653486 FLJ45079
MIR4490 TACC2 PRB4 IFT88 SNORD115-1 KRT32 SNORD115-20 CABIN1 OR10G8 PTCH1 SLC10A4 SNORD83A ADORA2A-AS1 MIR4776-1 SNORD64 OR10J5 NOS3 LOC100631378 DCX TLX1NB DNAJB7 DDX25 MIR127 LOC286083 LOC285889
SNORA70 EGLN3 DSCAM-AS1 MIR548W ELFN1 LOC729950 PRSS37 MET OR10S1 RPS12 CPA4 KRTAP10-9 AMN MIR498 ANPEP TASOR SNORD108 PTCHD4 AA06 LEP MIR4743 ZNF177 MYH2 RASL11A EIF3L
GSX1 CCDC166 LOC100128164 TRIM44 CD300LD P4HA3 PLA2G4F MIR520A OR51G1 LINC02694 NUP210P1 FSHB DCAF4L2 MIR9-2 TMEM51 ZCCHC7 ZNF132 PCDHB2 CBR1 ZNF667 ZNF98 GALNTL5 SNORD116-5 PNMA2 OR4N5
SNORD12C ARHGAP8 MIR4697 GNL3L SDR42E1 MS4A4A OR10H3 FRMPD1 BIRC8 FANK1 SPEM1 PDHA2 LINC02393 KLHL35 MIR185 PI4K2B PHF2P1 NKAPL KRTAP10-8 LOC644189 RBPJ SEC14L3 GASK1A MIR379 COL25A1
SHISAL2A TIMD4 SNORD115-23 IL22RA2 PCDHA11 CENPBD1P F9 AFG3L1P ZSWIM7 CRYBB1 PWARSN SATL1 C17orf67 HCK FZD2 RANBP17 SNORD115-6 TLX1 CCL7 MIR433 LOC642236 LUZP4 LINC01559 FPR3 SNORD115-7
SNORD115-21 SNORD12B ZNF578 ZNF562 LCE3E OR8U3 MYRIP ZNF850 KRTAP6-3 LOC285593 FAM20A KDM3A MIR485 ZNF594 KRTAP10-4 MIR548F5 OR5T3 PAPPA2 TNS4 KLF14 ZNF567 SNORD115-39 ID2B PLD4 SNORD115-26
KDM3B CACNG5 OR2S2 OR4K14 KRTAP10-7 ZIC2 ZNF781 MIR892A LINC02872 ZCCHC12 KIR3DL3 LEPROT KRTAP11-1 KRTAP2-2 LOC440173 OR9G9 SULT1E1 TARM1 MIR663A MIR518C ZFP69 UGT2A2 SNORD116-8 SCG3 SYT13
CDIP1 KRTAP19-3 ANKRD30BL LINC00320 MTMR8 EXOSC2 ST8SIA6 MIR411 ENDOG GIMAP6 GZMB FOXO3B AGBL1 SNORD115-9 KRTAP21-2 SNORD115-31 SNORD101 MS4A3 SACK1G LOC100130700 TMEM181 ITGA11 OR13H1 OR1A1 OR6P1
MIR551B TMPRSS15 OR9G1 MIR3689F CCL18 FAM181A OR14C36 ANKRD54 PCDHA13 SNAP91 CCDC80 IDH3G KRTAP22-2 NLRP4 SP9 OR5M11 PRM2 GABRG2 N4BP3 MROH7 PLAU GABRE FAAH DIO3 PCDHB1
LOC100507651 KRT25 MIR4514 OR9G4 ZPBP2 NXPE1 FOXD3 LINC00293 NKX2-4 RPL10 DCTN3 C19orf38 LOC100505776 KRTAP19-6 TBC1D3 OR4D5 SMTNL2 OR5D16 NIBAN1 MIR515-2 LYPD5 OR1L8 SNORD115-36 MOV10L1 MIR1301
ZNF7 SNORD113-2 LOC100130950 OTX1 MIR890 OR10A5 ZNF528 MIR4520-2 SLC5A4 DEGS2 PTOV1 DEFB116 EVX2 ENTPD8 CXCL14 SLC32A1 RIMS4 SCGB1C1 ISL2 PGBD1 TNK1 VCF2 ZNF649 MIR658 FAM181B
SNORD115-25 OR1D2 NT5C1B LINC00317 SNORD115-38 MIR548J SPIN4 HTN3 LINC00488 ST6GALNAC1 FLJ46066 LINC00308 OR1B1 DSC3 BCHE KBTBD12 MIR196A1 OTOL1 MIR4327 KRTAP10-11 MIR570 PCDHGB5 SNORD115-2 RDH13 SNRPN
MIR105-1 SLC25A51P1 MKRN3 MIR4760 HNRNPCL1 LOC100507351 SNORD115-3 NDUFA13 CELSR1 LOC100129138 ESPNP MIR1247 GPR101 HDC LRIF1 TRIM36 ZNF200 SLC24A3 BTNL8 DUOXA1 P2RX2 SNORD115-17 OR3A4P TLR7 OR6K2
SNORD115-13 WBP2NL MIR3194 CRIPAK MIR668 SNORD83B LINC00251 SNORD115-33 SNORD115-22 CASTOR1 MIR520C MTFP1 DELEC1 SNORD115-24 TPD52L3 THY1 MYH13 CIMIP4 TBC1D3F MIR515-1 NT5C1A SNORD115-18 KRTAP19-1 SOX30 MIR3689A
CDX4 CCDC71 OTUD6A TSSK6 DMGDH KBTBD7 CYP17A1 ZNF663P CARD18 PCDHA12 LOC100128398 FAM163A ZRANB2 ZIM3 BRINP2 KRTAP1-1 MIR374A CYP1B1 SNORD115-42 OR10AD1 MIR4420 CSTF2 LOC100506321 ZNF404 H3C6
GYG2 MS4A7 SNORD116-25 LY6H LOC285484 GALNT9 TDRD10 PIANP ZNF229 MIF GTF2A2 MIR3974 SPRY3 OR10H4 NACA4P DUOX1 SUMO3 MRGPRX1 NLRP11 BEND2 MLC1 ZNF841 CCR2 FCER1A SNX16
SLC13A5 MIR545 ASB2 OR10Q1 HSPA2 IGFL2 FEM1C OR4E2 NT5C1B-RDH14 TRIM71 PAX9 SNORD115-37 BHMT2 FN3K NRBP2 NDUFA6 DCAF17 TOX2 GIMAP4 KLRC1 C15orf40 OR52E2 KSR1 MIR4480 TMEM225
PREX2 TTBK1 RBP7 PPEF1 PWAR5 MIR23C ZNF140 ZMYM6 KRT23 LOC100132215 ADCYAP1 SLC6A5 IMPACT TMPRSS12 TEF TCHH MYO1B LINC00323 ARHGAP39 SIRPB2 MBOAT4 ZNF772 CACNG1 SNORD115-14 USP27X
LOC100270804 TNFSF8 GABRA3 SUN5 SFI1 SKOR1 ZNF302 SLC66A1LP DMRT2 PRDM13 OR10Z1 EIF5A2 SIRPD SLC15A1 KCNG2 LOC100507391 SPAM1 MIR1260A NPNT MIR4471 OR3A1 DRG1 SPATA31F2P MIR3689B FSCB
SNORD107 OR2T1 ZNF280B LRG1 MAGT1 RAB3D ZNF586 TMEM51-AS1 LINC00652 LOC100500773 ADARB2-AS1 HECW1 GDI1 MIR431 MAN2A1 ZNF439 MIR4685 LEPR DSC1 AMBP DPYSL2 ZBED6 GSC2 OR2G6 OR52E8
LOC649330 WDR74 OR5M8 OR8D1 NUP58 MIR4520-1 VGLL2 MROH7-TTC4 OR5H1 MIR548AN MIR4778 SNORD115-41 CDH19 MIR1238 KRTAP19-5 RFLNA NCOA7 SNAR-E PALM LHX1 ZNF583 CST11 SEC62 SLFN12L ACVR1B
OTUD5 C1RL-AS1 CSF2RA ANGPTL8 MAGEE2 TC2N MIR3177 OPRM1

Gene set: H3K9me3_osteoblast_hg19_1
